# chemical synaptic transmission, postsynaptic (GO:0099565)

Organism: Mus musculus
Source: miEAA, GO Annotations indirect mature

microRNAs (36):
- mmu-miR-17-5p
- mmu-let-7b-5p
- mmu-miR-3059-5p
- mmu-miR-674-5p
- mmu-miR-24-3p
- mmu-miR-592-5p
- mmu-miR-758-3p
- mmu-miR-3473d
- mmu-miR-706
- mmu-miR-686
- mmu-miR-181a-5p
- mmu-miR-466n-5p
- mmu-miR-136-5p
- mmu-miR-541-5p
- mmu-miR-297c-5p
- mmu-miR-466d-5p
- mmu-miR-324-3p
- mmu-miR-3103-3p
- mmu-miR-30e-5p
- mmu-miR-361-5p
- mmu-miR-5101
- mmu-miR-297a-5p
- mmu-miR-669n
- mmu-miR-466l-5p
- mmu-miR-203-5p
- mmu-miR-466i-5p
- mmu-miR-26a-5p
- mmu-miR-297b-5p
- mmu-miR-539-5p
- mmu-miR-223-3p
- mmu-miR-466k
- mmu-miR-574-5p
- mmu-miR-374b-5p
- mmu-miR-425-5p
- mmu-miR-340-5p
- mmu-miR-149-5p
